# pyrimidine nucleobase metabolic process

Organism: Homo sapiens
Source: Gene Ontology annotations
Aspect: biological process
Evidence codes: IEA electronic annotation

The chemical reactions and pathways involving pyrimidine nucleobases, 1,3-diazine, organic nitrogenous bases.

Genes annotated directly (1):
- TYMP (thymidine phosphorylase): involved in, IEA

Further genes annotated to more specific terms (15):
ALDH6A1, CPS1, UMPS, CDA, CTPS1, SHMT1, DHFR, DHODH, TYMS, CMPK1, CAD, DPYS, CTPS2, DPYD, MTOR

Identifier: GO:0006206
Synonyms: pyrimidine base metabolic process; pyrimidine base metabolism
Parent terms: is a nucleobase metabolic process; is a pyrimidine-containing compound metabolic process
Child terms with annotated genes: pyrimidine nucleobase catabolic process (3); pyrimidine nucleobase biosynthetic process (11); cytosine metabolic process (1); thymine metabolic process (3); uracil metabolic process (2)
